microRNA set: P02743 Formyltetrahydroformate biosynthesis
Species: Mus musculus
Database: miEAA, miRWalk Pathways mature

microRNAs (1):
mmu-miR-124-3p
